# centronuclear myopathy 1

Organism: Mus musculus
Source: Alliance of Genome Resources disease annotations
Evidence codes: IEA electronic annotation

An autosomal dominant centronuclear myopathy characterized by slowly progressive muscle wasting and weakness involving mainly the limb girdle, trunk, and neck muscles that has material basis in heterozygous mutation in DNM2 on 19p13.2.

Associated genes (3):
- Dnm2 (dynamin 2): implicated via orthology, IEA based on DNM2 (Hsa)
- Mtmr14 (myotubularin related protein 14): implicated via orthology, IEA based on MTMR14 (Hsa)
- Mx2 (MX dynamin-like GTPase 2): implicated via orthology, IEA based on VPS1 (Sce)

Identifier: DOID:0111223
Synonyms: centronuclear myopathy, dominant; CNM1; MTMR14-RELATED CONDITION
Parent terms: is a autosomal dominant centronuclear myopathy; is a congenital structural myopathy
